Organism: Saccharomyces cerevisiae S288C
Source: Saccharomyces Genome Database phenotype annotations

Genes whose perturbation gives this phenotype (1):
- HIP1 (histidine permease): null, classical genetics PMID:9790586

Phenotype: chemical compound accumulation: decreased (nickel(2+))
Parent terms: is a chemical compound accumulation: decreased
